Disease: neurodevelopmental disorder with hypotonia and speech delay
Species: Homo sapiens
Database: Alliance of Genome Resources disease annotations
Description: A syndrome characterized by global developmental delay, impaired intellectual development with poor or absent speech, and fine and gross motor delay that has material basis in heterozygous or compound heterozygous mutation in the EIF4A2 gene on chromosome 3q27.3.
Identifier: DOID:0070512
Synonyms: NEDHSS; NEURODEVELOPMENTAL DISORDER WITH HYPOTONIA AND SPEECH DELAY, WITH OR WITHOUT SEIZURES
Parent terms: is a autosomal genetic disease; is a epilepsy; is a syndrome; is a Neurodevelopmental Disorders
Evidence codes: IAGP association of genotype and phenotype

Associated genes (1):
- EIF4A2 (eukaryotic translation initiation factor 4A2): implicated, IAGP
